branch
Homo sapiens, Harmonizome dataset GeneRIF Biological Term Annotations

A natural subdivision of a plant stem; especially: a secondary shoot or stem (as a bough) arising from a main axis (as of a tree). (BRENDA Tissue and Enzyme Source Ontology, BTO_0000148)

Set type: biological term
Association: gene-biological term associations from literature-supported statements describing functions of genes
Measurement: association by literature curation

Genes (80):
- CHEK1 (checkpoint kinase 1)
- ATR (ATR checkpoint kinase)
- EME1 (essential meiotic structure-specific endonuclease 1)
- TRPM4 (transient receptor potential cation channel subfamily M member 4)
- HR (HR lysine demethylase and nuclear receptor corepressor)
- MGAT5 (alpha-1,6-mannosylglycoprotein 6-beta-N-acetylglucosaminyltransferase)
- BCL6 (BCL6 transcription repressor)
- TOPBP1 (DNA topoisomerase II binding protein 1)
- OS9 (OS9 endoplasmic reticulum lectin)
- SRSF1 (serine and arginine rich splicing factor 1)
- TRPV2 (transient receptor potential cation channel subfamily V member 2)
- SMN1 (survival of motor neuron 1, telomeric)
- ATF4 (activating transcription factor 4)
- GBA1 (glucosylceramidase beta 1)
- ACTR2 (actin related protein 2)
- NUCB1 (nucleobindin 1)
- FANCM (FA complementation group M)
- SF3B6 (splicing factor 3b subunit 6)
- RAP2C (RAP2C, member of RAS oncogene family)
- TRPV1 (transient receptor potential cation channel subfamily V member 1)
- NTRK1 (neurotrophic receptor tyrosine kinase 1)
- MYC (MYC proto-oncogene, bHLH transcription factor)
- VKORC1 (vitamin K epoxide reductase complex subunit 1)
- RECQL (RecQ like helicase)
- LMAN2L (lectin, mannose binding 2 like)
- FGG (fibrinogen gamma chain)
- P2RX3 (purinergic receptor P2X 3)
- TARBP2 (TARBP2 subunit of RISC loading complex)
- SNAI2 (snail family transcriptional repressor 2)
- MUS81 (MUS81 structure-specific endonuclease subunit)
- BBS12 (Bardet-Biedl syndrome 12)
- EDEM1 (ER degradation enhancing alpha-mannosidase like protein 1)
- CENPS (centromere protein S)
- CRP (C-reactive protein)
- IL6 (interleukin 6)
- NPC1 (NPC intracellular cholesterol transporter 1)
- ADRA2B (adrenoceptor alpha 2B)
- SF1 (splicing factor 1)
- ERN1 (endoplasmic reticulum to nucleus signaling 1)
- ATF6 (activating transcription factor 6)
- LMAN2 (lectin, mannose binding 2)
- PVALB (parvalbumin)
- GATA3 (GATA binding protein 3)
- IRS2 (insulin receptor substrate 2)
- ATRX (ATRX chromatin remodeler)
- PTPRK (protein tyrosine phosphatase receptor type K)
- GRIN1 (glutamate ionotropic receptor NMDA type subunit 1)
- HLA-DRB1 (major histocompatibility complex, class II, DR beta 1)
- HLA-B (major histocompatibility complex, class I, B)
- FAS (Fas cell surface death receptor)
- AGO2 (argonaute RISC catalytic component 2)
- TWIST1 (twist family bHLH transcription factor 1)
- LOXL1 (lysyl oxidase like 1)
- SIRT7 (sirtuin 7)
- VAV2 (vav guanine nucleotide exchange factor 2)
- RAD51 (RAD51 recombinase)
- RPA1 (replication protein A1)
- SNCA (synuclein alpha)
- HLA-A (major histocompatibility complex, class I, A)
- FGD1 (FYVE, RhoGEF and PH domain containing 1)
- ACTR3 (actin related protein 3)
- TLR3 (toll like receptor 3)
- MSX2 (msh homeobox 2)
- RAD54L (RAD54 like)
- KDR (kinase insert domain receptor)
- JMJD1C (jumonji domain containing 1C)
- ANGPTL8 (angiopoietin like 8)
- MAFB (MAF bZIP transcription factor B)
- STRA13
- F11 (coagulation factor XI)
- FAAP24 (FA core complex associated protein 24)
- MTOR (mechanistic target of rapamycin kinase)
- FANCD2 (FA complementation group D2)
- HINT3 (histidine triad nucleotide binding protein 3)
- CLSPN (claspin)
- POT1 (protection of telomeres 1)
- LGSN (lengsin, lens protein with glutamine synthetase domain)
- VEGFA (vascular endothelial growth factor A)
- XBP1 (X-box binding protein 1)
- TGFBR2 (transforming growth factor beta receptor 2)
